glycoprotein metabolic process (GO:0009100)
Drosophila melanogaster, FlyEnrichr library GO Biological Process GeneRIF Predicted zscore

Set type: genes predicted for the term from their co-expression with genes already linked to it

Genes (94):
PlexB, bowl, mle, Ser, sano, ft, ths, unc-5, ab, Sxl, tara, pod1, N, Pcf11, toy, mirr, gukh, Fas3, sd, pk, TBPH, Sema2b, chn, DCP2, aPKC,
br, Ptp10D, Cip4, ec, ds, ci, sinu, noc, so, CadN, rols, Sema1a, EcR, tkv, Ephrin, esn, uif, ed, Lar, wnd, Cap-H2, fz2, jing, Inx3, Eph,
Eip75B, elav, Psi, Tnks, Toll-7, CtBP, DIP2, dlg1, Egfr, drl, PlexA, Nrg, kug, comm, Inx2, Gli, Tollo, ihog, stan, Ten-a, ogre, vari, ewg, Zyx, fng,
dally, emc, fj, gogo, Lrrk, hbs, wg, trn, heph, disp, klar, AGO1, dac, fz, Wnt5, dlp, Cirl, Nrx-IV, 18w
